Organism: Canis lupus familiaris
Source: miRDB v6.0
Method: targets predicted by MirTarget, scored from 50 to 100; a score above 80 is most likely real

Predicted targets, score 80 to 90 (18):
- PURA (purine rich element binding protein A)
- SEPTIN3 (septin 3)
- FH (fumarate hydratase)
- PRR14L (proline rich 14 like)
- ADGRD1 (adhesion G protein-coupled receptor D1)
- SEL1L (SEL1L adaptor subunit of ERAD E3 ubiquitin ligase)
- PNRC2 (proline rich nuclear receptor coactivator 2)
- CTNS (cystinosin, lysosomal cystine transporter)
- DNAJB3 (DnaJ heat shock protein family (Hsp40) member B3)
- SRSF12 (serine and arginine rich splicing factor 12)
- TGOLN2 (trans-golgi network protein 2)
- B4GALT1 (beta-1,4-galactosyltransferase 1)
- DLG2 (discs large MAGUK scaffold protein 2)
- FKBP9 (FKBP prolyl isomerase 9)
- UNC93A (unc-93 homolog A)
- TSPAN8 (tetraspanin 8)
- CRISPLD1 (cysteine rich secretory protein LCCL domain containing 1)
- AGPAT3 (1-acylglycerol-3-phosphate O-acyltransferase 3)

Predicted targets, score 90 to 100 (4):
MORC2 FGG THBS1 DACT1

Transcript models since retired from RefSeq, score 80 or more (31):
XM_005633417, XM_003432964, XM_005633420, XM_014118142, XM_005633423, XM_005633422, XM_005625992, XM_014113859, XM_005633418, XM_005633419, XM_005622969, XM_014106768, XM_005626903, XM_005632972, XM_003639264, XM_014122532, XM_014122535, XM_005617274, XM_533013, XM_014107905, XM_014122526, XM_014116851, XM_014118595, XM_005626640, XM_014122527,
XM_005617273, XM_014106420, XM_005633416, XM_005621203, XM_014122534, XM_014116111

microRNA: cfa-miR-1838
